Organism: Schizosaccharomyces pombe
Source: PomBase single-locus phenotype annotations
Further genes annotated only to more specific terms: 809

Genes whose perturbation gives this phenotype (27):
- arc3 (ARP2/3 actin-organizing complex subunit Arc21): arc3delta (deletion, cell growth assay) PMID:21449051
- ark1 (aurora kinase): ark1delta (deletion, cell growth assay) PMID:11792803
- byr4 (two-component GAP Byr4): byr4delta (deletion, microscopy) PMID:8682866
- cam1 (calmodulin): cam1delta (deletion, microscopy) PMID:3035538
- cdc1 (DNA-directed DNA polymerase delta subunit Cdc1): cdc1delta (deletion, cell growth assay) PMID:8887553
- cdc15 (F-BAR domain protein Cdc15): cdc15delta (deletion, cell growth assay) PMID:7634333
- cdc5 (splicing factor Cdc5): cdc5delta (deletion, microscopy) PMID:8313892
- cps3 (zinc finger protein Cps3): cps3(1-325) (partial_amino_acid_deletion, Not assayed or wild type, microscopy) PMID:7857672
- deb1 (DNA-binding transcription factor Deb1/Rdp1): deb1delta (deletion, microscopy) PMID:11073995
- dis1 (TOG/XMAP215 microtubule plus end tracking polymerase Dis1): dis1delta (deletion, cell growth assay) PMID:7628693
- hsk1 (Dbf4(Dfp1)-dependent protein kinase Hsk1): hsk1::ura4+ (disruption, Not assayed or wild type, cell growth assay) PMID:7621824
- itr2 (plasma membrane myo-inositol transmembrane transporter): itr2delta (deletion, cell growth assay) PMID:9560432
- krp1 (kexin): krp1delta (deletion, cell growth assay) PMID:7813430
- mcm2 (MCM DNA helicase complex subunit Mcm2): mcm2delta (deletion, microscopy) PMID:8298187
- mcm5 (MCM DNA helicase complex subunit Mcm5): mcm5delta (deletion, microscopy) PMID:8298187
- mis6 (centromere connector protein mis6): mis6delta (deletion, cell growth assay) PMID:9230309
- mmi1 (YTH family RNA-binding protein Mmi1): mmi1delta (deletion, cell growth assay) PMID:16823445
- nuf2 (protein Nuf2): nuf2delta (deletion, cell growth assay) PMID:11685532
- nup189 (nucleoporin Nup98 and Nup96): nup189delta (deletion, microscopy) PMID:12376568
- psc3 (mitotic cohesin complex non-SMC subunit Psc3): psc3delta (deletion, cell growth assay) PMID:11069892
- psf2 (GINS complex subunit Psf2): psf2delta (deletion, cell growth assay) PMID:16199877
- rad51 (RecA family recombinase RAD51): rad51delta (deletion, cell growth assay) PMID:18388861
- rad52 (DNA recombination mediator Rad52 (previously Rad22)): rad52delta (deletion, cell growth assay) PMID:18388861
- rad54 (DNA repair protein): rad54delta (deletion, cell growth assay) PMID:18388861
- sld5 (GINS complex subunit Sld5): sld5delta (deletion, cell growth assay) PMID:16199877
- sod1 (superoxide dismutase Sod1): sod1delta (deletion, cell growth assay) PMID:28572514; sod1-H64A (amino_acid_mutation, Not assayed or wild type, cell growth assay) PMID:28572514
- suc1 (cyclin-dependent protein kinase regulatory subunit Suc1): suc1::ura4+ (disruption, Not assayed or wild type, cell growth assay) PMID:16453733

Phenotype: inviable after spore germination
A viability phenotype in which a spore germinates but fails to produce dividing cells that can survive under normal conditions.
Identifier: FYPO:0000316
Synonyms: inviable germinated spore; lethal after spore germination
Parent terms: is a inviable vegetative cell
Child terms with annotated genes: inviable after spore germination, single or double cell division (114); inviable after spore germination, without cell division (504); inviable after spore germination, single cell division (68); inviable after spore germination with abnormal germ tube morphology (167); inviable after spore germination, multiple cell divisions (253)
